Vascular stenosis
Homo sapiens, DisGeNET, all sources

UMLS: C0679403
Class: Anatomical Abnormality

Score below 0.1, mostly text-mined (15):
ALDH2, EGR1, IL6, TNFRSF11B, PIK3CA, PIK3CB, PIK3CD, PIK3CG, PTH, PTHLH, TNF, CASP8AP2, RNLS, ATP10D, MIR125A
